Organism: Homo sapiens
Source: Enrichr library DisGeNET
Set type: genes associated with a disease
Resource: https://www.disgenet.org

Genes (27):
- ALK (ALK receptor tyrosine kinase)
- BAP1 (BRCA1 associated deubiquitinase 1)
- CALB2 (calbindin 2)
- CDC50B (cell division cycle 50 P4-ATPase accessory subunit B)
- CDH11 (cadherin 11)
- CLDN15 (claudin 15)
- CXCL12 (C-X-C motif chemokine ligand 12)
- ECM1 (extracellular matrix protein 1)
- EGF (epidermal growth factor)
- EGFR (epidermal growth factor receptor)
- GNA11 (G protein subunit alpha 11)
- HAS1 (hyaluronan synthase 1)
- JAK3 (Janus kinase 3)
- KAZALD1 (Kazal type serine peptidase inhibitor domain 1)
- MAPK13 (mitogen-activated protein kinase 13)
- MIR380 (microRNA 380)
- MUC16 (mucin 16, cell surface associated)
- MYC (MYC proto-oncogene, bHLH transcription factor)
- NBR1 (NBR1 autophagy cargo receptor)
- PIK3CA (phosphatidylinositol-4,5-bisphosphate 3-kinase catalytic subunit alpha)
- RAB7A (RAB7A, member RAS oncogene family)
- RAB7B (RAB7B, member RAS oncogene family)
- TEP1 (telomerase associated protein 1)
- TP53 (tumor protein p53)
- TSPYL5 (TSPY like 5)
- VTN (vitronectin)
- WT1 (WT1 transcription factor)

Gene set: Malignant Mesothelioma of Peritoneum
